47 XXX syndrome
Homo sapiens, Enrichr library Rare Diseases AutoRIF Gene Lists

Set type: genes associated with a disease
Resource: https://amp.pharm.mssm.edu/geneshot/

Genes (13):
- FLI1 (Fli-1 proto-oncogene, ETS transcription factor)
- ATM (ATM serine/threonine kinase)
- KISS1 (KiSS-1 metastasis suppressor)
- SCD (stearoyl-CoA desaturase)
- DLK1 (delta like non-canonical Notch ligand 1)
- SHOX (SHOX homeobox)
- PTS (6-pyruvoyltetrahydropterin synthase)
- MKRN3 (makorin ring finger protein 3)
- SCT (secretin)
- KISS1R (KISS1 receptor)
- CHAT (choline O-acetyltransferase)
- AFP (alpha fetoprotein)
- MOS (MOS proto-oncogene, serine/threonine kinase)
